Phenotype: Brachycephaly
Species: Homo sapiens
Database: Human Phenotype Ontology gene annotations
Description: An abnormality of skull shape characterized by a decreased anterior-posterior diameter. That is, a cephalic index greater than 81%. Alternatively, an apparently shortened anteroposterior dimension (length) of the head compared to width.
Identifier: HP:0000248
Synonyms: Short and broad skull
Parent terms: is a Abnormal calvaria morphology
Child terms with annotated genes: Brachyturricephaly (9); Acrobrachycephaly (1)

Genes with this phenotype in their diseases (256):
- ACOX1: peroxisomal acyl-CoA oxidase deficiency (OMIM:264470)
- ADAMTS10: Weill-Marchesani syndrome 1 (OMIM:277600)
- ADAMTSL1: Microcephaly-facial dysmorphism-ocular anomalies-multiple congenital anomalies syndrome (ORPHA:521445, frequent)
- ADARB1: neurodevelopmental disorder with hypotonia, microcephaly, and seizures (OMIM:618862, 1/4)
- ADNP: Helsmoortel-Van der Aa syndrome (ORPHA:404448, very rare)
- ADSL: adenylosuccinate lyase deficiency (OMIM:103050); Adenylosuccinate lyase deficiency (ORPHA:46, very frequent)
- AGA: aspartylglucosaminuria (OMIM:208400)
- AHDC1: AHDC1-related intellectual disability - obstructive sleep apnea - mild dysmorphism syndrome (OMIM:615829, 3/13)
- ALDH18A1: ALDH18A1-related de Barsy syndrome (OMIM:219150)
- ALG9: ALG9-CDG (ORPHA:79328, occasional); ALG9-congenital disorder of glycosylation (OMIM:608776, 1/4); Gillessen-Kaesbach-Nishimura syndrome (OMIM:263210)
- ALX1: frontonasal dysplasia - severe microphthalmia - severe facial clefting syndrome (OMIM:613456, 3/3)
- ALX4: Frontonasal dysplasia-alopecia-genital anomalies syndrome (ORPHA:228390, very frequent); frontonasal dysplasia with alopecia and genital anomaly (OMIM:613451, 2/2); Potocki-Shaffer syndrome (ORPHA:52022, very frequent)
- AMER1: Osteopathia striata-cranial sclerosis syndrome (ORPHA:2780, occasional)
- ANKRD11: KBG syndrome (OMIM:148050, 4/7)
- ANKRD17: Chopra-Amiel-Gordon syndrome (OMIM:619504, 3/24)
- ARID1B: Coffin-Siris syndrome 1 (OMIM:135900, 2/9)
- ATIC: AICA-ribosiduria (OMIM:608688, 1/1); AICA-ribosiduria (ORPHA:250977, very frequent)
- ATP2B1: intellectual developmental disorder, autosomal dominant 66 (OMIM:619910, 1/12)
- ATP6V1B2: DOORS syndrome (ORPHA:79500, occasional)
- ATP7A: Menkes disease (OMIM:309400)
- AUTS2: autism spectrum disorder due to AUTS2 deficiency (OMIM:615834, 1/2)
- B3GAT3: Larsen-like syndrome, B3GAT3 type (OMIM:245600)
- B3GLCT (beta 3-glucosyltransferase): Peters plus syndrome (ORPHA:709, very frequent)
- BAP1: Kury-Isidor syndrome (OMIM:619762, 1/11)
- BCL11A (BCL11 transcription factor A): 2p15p16.1 microdeletion syndrome (ORPHA:261349, frequent)
- BMP4: microphthalmia with brain and digit anomalies (OMIM:607932)
- BRAF: Noonan syndrome with multiple lentigines (ORPHA:500, occasional)
- BRD4: Cornelia de Lange syndrome (ORPHA:199, very frequent)
- BRPF1: Distal deletion 3p syndrome (ORPHA:1620, frequent)
- BUB1B: mosaic variegated aneuploidy syndrome 1 (OMIM:257300)
- CA2: Osteopetrosis with renal tubular acidosis (ORPHA:2785, occasional)
- CAMK2A: intellectual developmental disorder, autosomal dominant 53 (OMIM:617798, 1/14)
- CASZ1: 1p36 deletion syndrome (ORPHA:1606, frequent)
- CCDC47 (coiled-coil domain containing 47): trichohepatoneurodevelopmental syndrome (OMIM:618268, 4/4)
- CDH11: Branchioskeletogenital syndrome (ORPHA:1299, very frequent); Elsahy-Waters syndrome (OMIM:211380)
- CDK10: Al Kaissi syndrome (OMIM:617694, 1/9)
- CHD6: Hallermann-Streiff syndrome (ORPHA:2108, very frequent)
- CHST14: Ehlers-Danlos syndrome, musculocontractural type 1 (OMIM:601776)
- CHST3: Larsen-like syndrome, B3GAT3 type (OMIM:245600)
- CLCN3: neurodevelopmental disorder with hypotonia and brain abnormalities (OMIM:619512, 1/9)
- CNOT3: intellectual developmental disorder with speech delay, autism, and dysmorphic facies (OMIM:618672, 1/16)
- COL11A1: Marshall syndrome (ORPHA:560, very frequent)
- COL2A1 (collagen type II alpha 1 chain): achondrogenesis type II (OMIM:200610, 1/1)
- CRELD1: Jeffries-Lakhani neurodevelopmental syndrome (OMIM:620771, 1/18)
- CTCF: CTCF-related neurodevelopmental disorder (OMIM:615502, 4/46)
- CTNNB1: Osteopathia striata-cranial sclerosis syndrome (ORPHA:2780, occasional)
- CTU2: microcephaly, facial dysmorphism, renal agenesis, and ambiguous genitalia syndrome (OMIM:618142, 1/3)
- CYP26B1: lethal occipital encephalocele-skeletal dysplasia syndrome (OMIM:614416)
- DDX3X: intellectual disability, X-linked 102 (OMIM:300958, 3/5)
- DEAF1 (DEAF1 transcription factor): intellectual disability, autosomal dominant 24 (OMIM:615828, 1/4)
- DHRS3: craniosynostosis-scoliosis syndrome (OMIM:621499, 2/2)
- DOT1L (DOT1 like histone lysine methyltransferase): Nil-Deshwar neurodevelopmental syndrome (OMIM:621265, 1/9)
- DPH1: Craniofacial dysplasia-short stature-ectodermal anomalies-intellectual disability syndrome (ORPHA:459061, occasional)
- DPH2: Craniofacial dysplasia-short stature-ectodermal anomalies-intellectual disability syndrome (ORPHA:459061, occasional)
- DPYSL5: Ritscher-Schinzel syndrome 4 (OMIM:619435, 1/6)
- DRG1: Tan-Almurshedi syndrome (OMIM:620641, 4/4)
- DSE: Ehlers-Danlos syndrome, musculocontractural type 2 (OMIM:615539, 11/11)
- EBF3: Distal deletion 10q syndrome (ORPHA:96148, very rare)
- EFNB1: Craniofrontonasal dysplasia (ORPHA:1520, very frequent); craniofrontonasal syndrome (OMIM:304110, 1/5)
- EHMT1: Kleefstra syndrome 1 (OMIM:610253, frequent); Kleefstra syndrome due to a point mutation (ORPHA:261652, very rare); Kleefstra syndrome due to 9q34 microdeletion (ORPHA:96147, very frequent)
- ERI1: Hoxha-Aliu syndrome (OMIM:620662, 1/1)
- ESCO2: Roberts syndrome (ORPHA:3103, very frequent); Roberts-SC phocomelia syndrome (OMIM:268300)
- EXT2: Potocki-Shaffer syndrome (ORPHA:52022, very frequent)
- FAM20C: lethal osteosclerotic bone dysplasia (OMIM:259775)
- FBN1: Weill-Marchesani syndrome 2, dominant (OMIM:608328)
- FBN2: congenital contractural arachnodactyly (OMIM:121050)
- FBXO11: intellectual developmental disorder with dysmorphic facies and behavioral abnormalities (OMIM:618089, 1/20)
- FGFR1: Pfeiffer syndrome type 1 (ORPHA:93258, very frequent)
- FGFR2: Pfeiffer syndrome type 1 (ORPHA:93258, very frequent); Saethre-Chotzen syndrome (OMIM:101400); Apert syndrome (OMIM:101200, 1/3); 4 more
- FGFR3: Muenke syndrome (ORPHA:53271, frequent); Crouzon syndrome-acanthosis nigricans syndrome (ORPHA:93262, frequent); Non-syndromic bicoronal craniosynostosis (ORPHA:35099, very frequent); 3 more
- FKBP10: osteogenesis imperfecta type 11 (OMIM:610968)
- FKTN: Congenital muscular dystrophy, Fukuyama type (ORPHA:272, frequent)
- FOXF1: alveolar capillary dysplasia with misalignment of pulmonary veins (OMIM:265380, 2/51)
- FREM1: BNAR syndrome (OMIM:608980, 1/2)
- FUCA1: Fucosidosis (ORPHA:349, very frequent)
- GABRA1: developmental and epileptic encephalopathy, 19 (OMIM:615744, 1/1)
- GABRD: 1p36 deletion syndrome (ORPHA:1606, frequent)
- GALNT2: congenital disorder of glycosylation, type iit (OMIM:618885, 2/7)
- GBA1: Gaucher disease-ophthalmoplegia-cardiovascular calcification syndrome (ORPHA:2072, very rare)
- GET4: congenital disorder of glycosylation, type IIy (OMIM:620200, 1/1)
- GJA1: oculodentodigital dysplasia, autosomal recessive (OMIM:257850)
- GJA5: chromosome 1q21.1 deletion syndrome (OMIM:612474, 3/21)
- GJA8 (gap junction protein alpha 8): chromosome 1q21.1 deletion syndrome (OMIM:612474, 3/21)
- GNB2: neurodevelopmental disorder with hypotonia and dysmorphic facies (OMIM:619503, 1/1)
- GOLGA2: developmental delay with hypotonia, myopathy, and brain abnormalities (OMIM:620240, 1/1)
- GRIA3: syndromic X-linked intellectual disability 94 (OMIM:300699, 3/3); X-linked intellectual disability due to GRIA3 mutations (ORPHA:364028, occasional)
- GTPBP2: Jaberi-Elahi syndrome (OMIM:617988, 3/3)
- H3-3B: Bryant-Li-Bhoj neurodevelopmental syndrome 2 (OMIM:619721, 1/13)
- H4C5: Tessadori-Van Haaften neurodevelopmental syndrome 3 (OMIM:619950, 2/17)
- HCFC1: methylmalonic acidemia with homocystinuria, type cblX (OMIM:309541)
- HDAC4: 2q37 microdeletion syndrome (OMIM:600430, 3/4)
- HDAC8: Cornelia de Lange syndrome 5 (OMIM:300882, 3/5); Cornelia de Lange syndrome (ORPHA:199, very frequent)
- HNRNPC: intellectual developmental disorder, autosomal dominant 74 (OMIM:620688, 2/13)
- HNRNPR: neurodevelopmental disorder with dysmorphic facies and skeletal and brain abnormalities (OMIM:620073, 3/4)
- HSPA9: even-plus syndrome (OMIM:616854, 1/3)
- HSPG2: 1p36 deletion syndrome (ORPHA:1606, frequent)
- HUWE1 (HECT, UBA and WWE domain containing E3 ubiquitin protein ligase 1): intellectual developmental disorder, X-linked, syndromic, Turner type (OMIM:309590)
- IKZF2: ICHAD syndrome (OMIM:621234, 1/1)
- IL11RA: craniosynostosis and dental anomalies (OMIM:614188, 5/6)
- INTU: short-rib thoracic dysplasia 20 with polydactyly (OMIM:617925)
- IPO8: VISS syndrome (OMIM:619472, 1/9)
- IQSEC2: intellectual developmental disorder, X-linked 1 (OMIM:309530)
- IRX5: craniofacial dysplasia - osteopenia syndrome (OMIM:611174, 5/7)
- KCNAB2 (potassium voltage-gated channel subfamily A regulatory beta subunit 2): 1p36 deletion syndrome (ORPHA:1606, frequent)
- KDM1A: palatal anomalies-widely spaced teeth-facial dysmorphism-developmental delay syndrome (OMIM:616728, 2/3)
- KDM6B (lysine demethylase 6B): neurodevelopmental disorder with coarse facies and mild distal skeletal abnormalities (OMIM:618505, 1/1)
- KIDINS220: spastic paraplegia, intellectual disability, nystagmus, and obesity (OMIM:617296, 3/3)
- KLHL20 (kelch like family member 20): neurodevelopmental disorder with early-onset seizures, facial dysmorphism, and behavioral abnormalities (OMIM:621390, 2/11)
- KMT2C: Kleefstra syndrome due to a point mutation (ORPHA:261652, very rare)
- LIG4 (DNA ligase 4): LIG4 syndrome (ORPHA:99812, frequent); DNA ligase IV deficiency (OMIM:606593, 1/1)
- LMX1B: 9q33.3q34.11 microdeletion syndrome (ORPHA:495818, occasional)
- LRP5: Osteosclerosis-developmental delay-craniosynostosis syndrome (ORPHA:178377, very frequent)
- LRPPRC (leucine rich pentatricopeptide repeat containing): Congenital lactic acidosis, Saguenay-Lac-Saint-Jean type (ORPHA:70472, occasional)
- LUZP1: 1p36 deletion syndrome (ORPHA:1606, frequent)
- MAF: Aymé-Gripp syndrome (ORPHA:1272, frequent); Ayme-Gripp syndrome (OMIM:601088)
- MAN2B1: Alpha-mannosidosis, infantile form (ORPHA:309282, occasional)
- MAU2: Cornelia de Lange syndrome (ORPHA:199, very frequent); Cornelia de Lange syndrome 7 (OMIM:621570, 4/19)
- MBD5: 2q23.1 microdeletion syndrome (ORPHA:228402, frequent); intellectual developmental disorder, autosomal dominant 1 (OMIM:156200, 1/2)
- MECP2 (methyl-CpG binding protein 2): intellectual developmental disorder, X-linked, syndromic, Lubs type (OMIM:300260, 1/5)
- MED12: Lujan-Fryns syndrome (ORPHA:776, occasional)
- MED13L: Developmental delay-facial dysmorphism syndrome due to MED13L deficiency (ORPHA:369891, occasional); cardiac anomalies - developmental delay - facial dysmorphism syndrome (OMIM:616789)
- MED16: Guillouet-Gordon syndrome (OMIM:621220, 4/19)
- MEGF8: MEGF8-related Carpenter syndrome (OMIM:614976, 1/5)
- MESD: osteogenesis imperfecta, type 20 (OMIM:618644, 1/5)
- MGAT2: MGAT2-congenital disorder of glycosylation (OMIM:212066)
- MMP14: Multicentric osteolysis-nodulosis-arthropathy spectrum (ORPHA:371428, frequent)
- MMP2: Multicentric osteolysis-nodulosis-arthropathy spectrum (ORPHA:371428, frequent); multicentric osteolysis, nodulosis, and arthropathy (OMIM:259600)
- MMP23B: 1p36 deletion syndrome (ORPHA:1606, frequent)
- MN1: CEBALID syndrome (OMIM:618774)
- MSX2: craniosynostosis 2 (OMIM:604757, 2/8)
- MTX2: mandibuloacral dysplasia progeroid syndrome (OMIM:619127, 1/7)
- NALCN: Congenital limbs-face contractures-hypotonia-developmental delay syndrome (ORPHA:562528, occasional); hypotonia, infantile, with psychomotor retardation and characteristic facies 1 (OMIM:615419)
- NANS: spondyloepimetaphyseal dysplasia, Genevieve type (OMIM:610442)
- NBAS: short stature-optic atrophy-Pelger-Huët anomaly syndrome (OMIM:614800, 30/34)
- NEK1 (NIMA related kinase 1): short-rib thoracic dysplasia 6 with or without polydactyly (OMIM:263520, occasional)
- NGLY1: congenital disorder of deglycosylation 1 (OMIM:615273)
- NIPBL: Cornelia de Lange syndrome 1 (OMIM:122470, 4/5); Cornelia de Lange syndrome (ORPHA:199, very frequent)
- NOVA2: neurodevelopmental disorder with or without autistic features and/or structural brain abnormalities (OMIM:618859, 1/6)
- OTUD6B (OTU deubiquitinase 6B): intellectual developmental disorder with dysmorphic facies, seizures, and distal limb anomalies (OMIM:617452, 1/12); Early-onset seizures-distal limb anomalies-facial dysmorphism-global developmental delay syndrome (ORPHA:505237, frequent)
- PAICS: PHOSPHORIBOSYLAMINOIMIDAZOLE CARBOXYLASE DEFICIENCY (OMIM:619859, 2/2)
- PAN2: developmental delay with variable cardiac and renal congenital anomalies and dysmorphic facies (OMIM:621384, 2/5)
- PCGF2: turnpenny-fry syndrome (OMIM:618371)
- PCLO: pontocerebellar hypoplasia type 3 (OMIM:608027)
- PDE4D: Acrodysostosis (ORPHA:950, frequent); PDE4D haploinsufficiency syndrome (ORPHA:439822, occasional)
- PDPN: 1p36 deletion syndrome (ORPHA:1606, frequent)
- PGAP2: Hyperphosphatasia-intellectual disability syndrome (ORPHA:247262, occasional)
- PGAP3: Hyperphosphatasia-intellectual disability syndrome (ORPHA:247262, occasional)
- PHF21A: Potocki-Shaffer syndrome (ORPHA:52022, very frequent)
- PIGA: multiple congenital anomalies-hypotonia-seizures syndrome 2 (OMIM:300868, 2/2)
- PIGB: acrofrontofacionasal dysostosis 1 (OMIM:201180)
- PIGL: Hyperphosphatasia-intellectual disability syndrome (ORPHA:247262, occasional); CHIME syndrome (ORPHA:3474, very frequent); CHIME syndrome (OMIM:280000, 7/7)
- PIGO: Hyperphosphatasia-intellectual disability syndrome (ORPHA:247262, occasional)
- PIGT: multiple congenital anomalies-hypotonia-seizures syndrome 3 (OMIM:615398); Intellectual disability-seizures-hypophosphatasia-ophthalmic-skeletal anomalies syndrome (ORPHA:369837, very frequent)
- PIGV: Hyperphosphatasia-intellectual disability syndrome (ORPHA:247262, occasional)
- PIGW: Hyperphosphatasia-intellectual disability syndrome (ORPHA:247262, occasional)
- PIGY: Hyperphosphatasia-intellectual disability syndrome (ORPHA:247262, occasional)
- PNPLA6: Cerebellar ataxia-hypogonadism syndrome (ORPHA:1173, occasional); Laurence-Moon syndrome (ORPHA:2377, occasional)
- POGZ: White-Sutton syndrome (ORPHA:468678, occasional); intellectual disability-microcephaly-strabismus-behavioral abnormalities syndrome (OMIM:616364, 20/51)
- POLR1B (RNA polymerase I subunit B): Treacher-Collins syndrome (ORPHA:861, occasional)
- POLR1C: Treacher-Collins syndrome (ORPHA:861, occasional)
- POLR1D: Treacher-Collins syndrome (ORPHA:861, occasional)
- POLR2A: neurodevelopmental disorder with hypotonia and variable intellectual and behavioral abnormalities (OMIM:618603, 5/16)
- POLR3A: Wiedemann-Rautenstrauch syndrome (OMIM:264090, 2/3)
- POR (cytochrome p450 oxidoreductase): Congenital adrenal hyperplasia due to cytochrome P450 oxidoreductase deficiency (ORPHA:95699, occasional); Antley-Bixler syndrome with genital anomalies and disordered steroidogenesis (OMIM:201750); Antley-Bixler syndrome without genital anomalies or disordered steroidogenesis (OMIM:207410)
- PQBP1: X-linked intellectual disability, Sutherland-Haan type (ORPHA:93950, frequent); Renpenning syndrome (OMIM:309500, 8/18)
- PRDM16: 1p36 deletion syndrome (ORPHA:1606, frequent)
- PRKAR1A: Acrodysostosis (ORPHA:950, frequent); Acrodysostosis 1 with or without hormone resistance (OMIM:101800)
- PRKCZ: 1p36 deletion syndrome (ORPHA:1606, frequent)
- PRKD1: congenital heart defects and ectodermal dysplasia (OMIM:617364, 1/3)
- PRMT7: short stature-brachydactyly-obesity-global developmental delay syndrome (OMIM:617157, 1/1)
- PSMD12: Stankiewicz-Isidor syndrome (OMIM:617516, 1/1)
- PTCH1: Gorlin syndrome (ORPHA:377, occasional)
- PTCH2 (patched 2): Gorlin syndrome (ORPHA:377, occasional)
- PTH1R: metaphyseal chondrodysplasia, Jansen type (OMIM:156400)
- PTPN11: Noonan syndrome with multiple lentigines (ORPHA:500, occasional)
- PTRH2: Infantile multisystem neurologic-endocrine-pancreatic disease (ORPHA:456312, frequent); neurologic, endocrine, and pancreatic disease, multisystem, infantile-onset 1 (OMIM:616263, 2/2)
- RAB18 (RAB18, member RAS oncogene family): Warburg micro syndrome 3 (OMIM:614222)
- RAB23: RAB23-related Carpenter syndrome (OMIM:201000)
- RAB3GAP1: Cataract-intellectual disability-hypogonadism syndrome (ORPHA:1387, frequent)
- RAB3GAP2: Martsolf syndrome 1 (OMIM:212720, 2/2); Cataract-intellectual disability-hypogonadism syndrome (ORPHA:1387, frequent); Warburg micro syndrome 2 (OMIM:614225, 1/1)
- RAC3: neurodevelopmental disorder with structural brain anomalies and dysmorphic facies (OMIM:618577)
- RAD21 (RAD21 cohesin complex component): Cornelia de Lange syndrome 4 (OMIM:614701, 1/3); Cornelia de Lange syndrome (ORPHA:199, very frequent)
- RAF1: Noonan syndrome with multiple lentigines (ORPHA:500, occasional)
- RAI1: Smith-Magenis syndrome (ORPHA:819, very frequent); Smith-Magenis syndrome (OMIM:182290, 7/12)
- RALGAPA1: neurodevelopmental disorder with hypotonia, neonatal respiratory insufficiency, and thermodysregulation (OMIM:618797, 1/4)
- RBM8A: thrombocytopenia-absent radius syndrome (OMIM:274000)
- RECQL4: Baller-Gerold syndrome (OMIM:218600, 2/6); Baller-Gerold syndrome (ORPHA:1225, very frequent)
- REL: 2p15p16.1 microdeletion syndrome (ORPHA:261349, frequent)
- RERE: 1p36 deletion syndrome (ORPHA:1606, frequent)
- RFX7: intellectual developmental disorder, autosomal dominant 71, with behavioral abnormalities (OMIM:620330, 1/14)
- RMRP: Cartilage-hair hypoplasia (ORPHA:175, occasional); cartilage-hair hypoplasia (OMIM:250250, occasional)
- RNF216 (ring finger protein 216): Cerebellar ataxia-hypogonadism syndrome (ORPHA:1173, occasional)
- RNU12: craniosynostosis-anal anomalies-porokeratosis syndrome (OMIM:603116); Craniosynostosis-anal anomalies-porokeratosis syndrome (ORPHA:85199, very frequent)
- RNU4-2: neurodevelopmental disorder with hypotonia, brain anomalies, distinctive facies, and absent language (OMIM:620851, 2/49)
- RUNX2: Cleidocranial dysplasia (ORPHA:1452, occasional)
- SATB1: KOHLSCHUTTER-TONZ SYNDROME-LIKE (OMIM:619229, 2/25)
- SATB2: 2q32q33 deletion syndrome (ORPHA:251019, occasional)
- SETBP1: intellectual developmental disorder, autosomal dominant 29 (OMIM:616078, 1/6)
- SETD5: Distal deletion 3p syndrome (ORPHA:1620, frequent); intellectual disability-facial dysmorphism syndrome due to SETD5 haploinsufficiency (OMIM:615761, 3/7)
- SH3PXD2B: Frank-Ter Haar syndrome (OMIM:249420, 14/18)
- SKI: 1p36 deletion syndrome (ORPHA:1606, frequent)
- SLC12A6: agenesis of the corpus callosum with peripheral neuropathy (OMIM:218000)
- SLC25A24: Gorlin-Chaudhry-Moss syndrome (ORPHA:2095, very frequent); Fontaine progeroid syndrome (OMIM:612289, 5/5)
- SLC6A1: Proximal 3p25.3 microdeletion syndrome (ORPHA:435638, occasional)
- SLC6A11: Proximal 3p25.3 microdeletion syndrome (ORPHA:435638, occasional)
- SMC1A: Cornelia de Lange syndrome 2 (OMIM:300590); Cornelia de Lange syndrome (ORPHA:199, very frequent)
- SMC3: Cornelia de Lange syndrome 3 (OMIM:610759, 11/15); Cornelia de Lange syndrome (ORPHA:199, very frequent)
- SMG9: NEURODEVELOPMENTAL DISORDER WITH INTENTION TREMOR, PYRAMIDAL SIGNS, DYSPRAXIA, AND OCULAR ANOMALIES (OMIM:619995, 1/5)
- SMS: intellectual developmental disorder, X-linked, syndromic, Snyder-Robinson type (OMIM:309583, 2/2); X-linked intellectual disability, Snyder type (ORPHA:3063, very rare)
- SPECC1L: SPECC1L-related hypertelorism syndrome (ORPHA:1519, occasional)
- SPEN: 1p36 deletion syndrome (ORPHA:1606, frequent)
- SPOP: neurodevelopmental disorder with microcephaly and dysmorphic facies (OMIM:618828, 1/2)
- SRD5A3: SRD5A3-congenital disorder of glycosylation (OMIM:612379)
- STAC3: Bailey-Bloch congenital myopathy (OMIM:255995)
- STXBP1: 9q33.3q34.11 microdeletion syndrome (ORPHA:495818, occasional)
- SUFU: Gorlin syndrome (ORPHA:377, occasional)
- TAF8: neurodevelopmental disorder with severe motor impairment, absent language, cerebral hypomyelination, and brain atrophy (OMIM:619972, 1/1)
- TAPT1: complex lethal osteochondrodysplasia (OMIM:616897)
- TBC1D20: Warburg micro syndrome 4 (OMIM:615663, 2/7)
- TBC1D24: DOORS syndrome (ORPHA:79500, occasional)
- TBCK: hypotonia, infantile, with psychomotor retardation and characteristic facies 3 (OMIM:616900, 5/6)
- TBL1XR1: Pierpont syndrome (OMIM:602342); Pierpont syndrome (ORPHA:487825, frequent)
- TBX2: vertebral anomalies and variable endocrine and T-cell dysfunction (OMIM:618223, 1/4)
- TCF12: Non-syndromic bicoronal craniosynostosis (ORPHA:35099, very frequent)
- TCF20: developmental delay with variable intellectual impairment and behavioral abnormalities (OMIM:618430)
- TCOF1: Treacher-Collins syndrome (ORPHA:861, occasional)
- TDP2: Autosomal recessive cerebellar ataxia-epilepsy-intellectual disability syndrome due to TUD deficiency (ORPHA:404493, occasional)
- TECPR2: hereditary spastic paraplegia 49 (OMIM:615031, 5/5); Hereditary sensory and autonomic neuropathy due to TECPR2 mutation (ORPHA:320385, frequent)
- TET3: Beck-Fahrner syndrome (OMIM:618798, 4/8)
- TGFB3: Rienhoff syndrome (OMIM:615582, 1/1)
- TMCO1: craniofacial dysmorphism, skeletal anomalies, and impaired intellectual development 1 (OMIM:213980, 11/11); Cerebrofaciothoracic dysplasia (ORPHA:1394, very frequent)
- TRAPPC9: Intellectual disability-obesity-brain malformations-facial dysmorphism syndrome (ORPHA:352530, very frequent)
- TRIP12: Clark-Baraitser syndrome (OMIM:617752, 1/9)
- TRPV6: hyperparathyroidism, transient neonatal (OMIM:618188, 1/6)
- TTC5: neurodevelopmental disorder with cerebral atrophy and variable facial dysmorphism (OMIM:619244, 1/8)
- TTC8: Bardet-Biedl syndrome 8 (OMIM:615985, 8/8)
- TUBB: skin creases, congenital symmetric circumferential, 1 (OMIM:156610, 1/3)
- TWIST1: Saethre-Chotzen syndrome (OMIM:101400); Non-syndromic bicoronal craniosynostosis (ORPHA:35099, very frequent); Saethre-Chotzen syndrome (ORPHA:794, frequent); 1 more
- UBE3A: Angelman syndrome (OMIM:105830)
- UBE3B: oculocerebrofacial syndrome, Kaufman type (OMIM:244450); Oculocerebrofacial syndrome, Kaufman type (ORPHA:2707, very frequent)
- UBE4B: 1p36 deletion syndrome (ORPHA:1606, frequent)
- UBR5 (ubiquitin protein ligase E3 component n-recognin 5): neurodevelopmental disorder with speech delay and behavioral abnormalities (OMIM:621372, 1/1)
- UNC80: hypotonia, infantile, with psychomotor retardation and characteristic facies 2 (OMIM:616801)
- UPF3B (UPF3B regulator of nonsense mediated mRNA decay): Lujan-Fryns syndrome (ORPHA:776, occasional)
- USP7: Hao-Fountain syndrome due to 16p13.2 microdeletion (ORPHA:500055, occasional)
- USP9X: X-linked female restricted facial dysmorphism-short stature-choanal atresia-intellectual disability (ORPHA:480880, occasional); intellectual developmental disorder, X-linked 99, syndromic, female-restricted (OMIM:300968)
- WAC: DeSanto-Shinawi syndrome due to WAC point mutation (OMIM:616708)
- WASHC5: Ritscher-Schinzel syndrome 1 (OMIM:220210)
- WDR26 (WD repeat domain 26): Skraban-Deardorff syndrome (OMIM:617616, 1/15)
- XPO1: 2p15p16.1 microdeletion syndrome (ORPHA:261349, frequent)
- ZBTB20: Primrose syndrome (OMIM:259050, 6/8)
- ZC4H2: Wieacker-Wolff syndrome, female-restricted (OMIM:301041)
- ZDHHC9: Lujan-Fryns syndrome (ORPHA:776, occasional)
- ZIC1: Non-syndromic bicoronal craniosynostosis (ORPHA:35099, very frequent); craniosynostosis 6 (OMIM:616602, 1/9); structural brain anomalies with impaired intellectual development and craniosynostosis (OMIM:618736)
- ZMYND11: intellectual developmental disorder, autosomal dominant 30, with speech delay and behavioral abnormalities (OMIM:616083, 1/7)
- ZSWIM6: acromelic frontonasal dysostosis (OMIM:603671); Acromelic frontonasal dysplasia (ORPHA:1827, very frequent)

Further genes annotated to more specific terms (4):
- FHL1 (four and a half LIM domains 1)
- PEX1 (peroxisomal biogenesis factor 1)
- SP7 (Sp7 transcription factor)
- SYT1 (synaptotagmin 1)
